# negative regulation of lymphocyte apoptotic process

Organism: Homo sapiens
Source: Harmonizome dataset GO Biological Process Annotations 2025
Set type: biological process
Association: gene-biological process associations from curated gene annotations
Measurement: association by literature curation

Any process that stops, prevents, or reduces the frequency, rate or extent of lymphocyte death by apoptotic process. (Gene Ontology, GO_0070229)

Genes (10):
PRKCQ ORMDL3 BPNT1 AURKB IL2 CCL5 IRS2 NOC2L BCL6 FOXP1

Link: http://amigo.geneontology.org/amigo/term/GO:0070229
